# GOBP_ADIPOSE_TISSUE_DEVELOPMENT

Organism: Mus musculus
Source: MSigDB 2026.2.Mm, GO biological process

adipose tissue development

Members (93):
Trpm4, Id2, Lmna, Nsrp1, Lep, Prkaa1, Atf2, Fgl1, Acat1, Ppard, Ahdc1, Xbp1, Hsd17b1, Cd2ap, Enpp1, Hmga2, Arrdc3, Parp1, Ebf2, Hras, Clmp, Col6a1, Sox8, Fam83a, Sirt1,
Alkal2, Ncoa1, Pgrmc2, Guca2b, Inhbe, Fto, Ccdc92, Sh3pxd2b, Alkal1, Hmgcs2, Ifrd1, Ppargc1a, Apol6, Plaat3, Pik3ca, Paxip1, Rasal2, Gm15290, Adrm1, Vps13b, Lrp5, Mir103-2, Pou4f2, Gpr82, Slc25a25,
Amer1, Klf7, Asnsd1, Arl15, Nr1h4, Creb5, Sptlc2, Errfi1, Tbl1xr1, Ap1s2, Rorc, Ccdc18, Mir103-1, Spi1, Sorl1, Mir143, Ubb, Selenom, Zfp516, Bltp1, Itih5, Lpl, Abhd15, Ostn, Arid5b,
Dyrk1b, Bbs4, Pum2, Dgat2, Fosl2, Adig, Spart, Umodl1, Lipa, Ncoa2, Csf1, Casr, Pparg, Oxct1, Ifrd2, Dhrs7b, Bscl2, Ghrl

Exact source: GO:0060612
